Organism: Schizosaccharomyces pombe
Source: Gene Ontology annotations
Aspect: molecular function
Evidence codes: IBA biological aspect of ancestor

Genes annotated directly (3):
- cul1 (cullin 1): enables, IBA
- cul3 (cullin 3): enables, IBA
- cul4 (CLRC complex subunit, cullin 4): enables, IBA

GO term: ubiquitin ligase complex scaffold activity
The binding activity of a molecule that brings together an ubiquitin ligase and an ubiquitin ligase-substrate adaptor, permitting those molecules to function in a coordinated way.
Identifier: GO:0160072
Parent terms: is a protein complex scaffold activity
